Organism: Homo sapiens
Source: ChEA3, ARCHS4 co-expression library
Content: the 300 genes whose expression follows the factor's most closely across public RNA-seq samples

Co-expressed genes (300):
AMER2, ZNF135, TERF1P1, KCTD16, GRIK1, MLLT11, NAP1L3, FNBP1L, TUBA1A, FAXC, NREP, GSTA4, RTN1, WSB1, MARCHF6, AUH, SOX11, PFN2, JAKMIP3, SORCS3, STMN1, LMO3, FAM219B, TP53BP1, EPHA5,
ATAT1, COQ5, YWHAQ, SRP9, RO60, SSBP2, CBX5, PPP1R9A, EPHA3, CRMP1, PGAP1, TRIM2, CDH2, KIDINS220, BLCAP, CPEB3, TRIM36, COX6B1P7, NUDT11, MAP2, WDR5B, GABRG2, ZNF441, SHPRH, TSHZ3,
AASDHPPT, SCN1A, MESTP4, JPT1, AK3P2, HDAC2, FXYD6, CEP170, PRSS38, SOX4, TTC3, DENND6A, KCNT2, NOVA1, VBP1, TUBB2B, FZD3, MAGED1, CCDC90B, TCF4, RTN3, USP11, OR5BL1P, GNG3, SLC6A15,
RCN2, MAGED4B, MORF4L1, GDAP1, CLASP2, APC, CSRNP3, ZC2HC1A, PTBP2, BEX4, VN1R81P, OR4A10P, HSDL1, DPYSL5, RUFY3, MAP1B, RBFOX2, PNMA2, TUBB3, LRRC40, RTN4, GET1, KLHL9, MYEF2, BRWD1,
PHYHIPL, ZNF91, FOXG1, ROBO2, FEZ1, GPR12, PAPSS1, SLC16A14, HCLS1, GRIA4, RESP18, PNMA8A, NFIA, TMEM35A, REEP1, HMGCR, IFT81, CXADR, MORF4L2, PDE1A, PPP6R1, CBLL2, RASAL2, CSK, PKIA,
SLC16A9, DNM3, OR8V1P, NRXN3, ELAVL2, PCDHB2, ZNF404, TCEAL7, IL33R, RBSN, INA, WNK3, DPYSL2, PTPRG, FGF13, HLA-E, MOAP1, ICA1L, EPM2AIP1, ENAH, GRM2, PGGT1B, ZNF610, DZIP3, LRRC49,
DLX2, CD53, CIBAR1, PJA2, BICD1, MAGED4, DNM2, SORCS1, GRK2, RGS7, DGKI, HECW2, TULP4, OR4N3P, EXOC5, ZFHX4, PCMTD2, MAPK10, CDH18, PGAP4, NXPH1, NAP1L5, RAC2, MACROH2A2, WIPF1,
SGCB, ANXA11, CTNNA2, NAPB, WDR47, KLHL7, SUPT7L, UCHL1, CYBA, NBEA, VEZT, GRK6, UBE2E3, ANKRD46, B2M, PCBP1, MAGEL2, ZNF334, LCP1, TIAM2, GLRB, SGCE, ZNF254, MSMO1, ABHD17A,
CD24P2, NRCAM, CNTN1, ACTL6B, OAZ1, DPY19L2P1, HLA-A, PTK2B, NCBP2, SLC35F1, CRB1, STAT6, ARPC1B, LRRTM4, SLC30A3, KIF21A, MARCKS, SANBR, GRIA1, ADGRB3, ARHGAP45, CADM1, BTF3L4, FGF12, TMSB15A,
KDM5B, PNMA1, ZNF260, PREPL, SERINC1, FAM13C, PTPN6, LAPTM5, PJA1, TMEM200C, EID1, ABI2, SYT14, SRR, FBRS, TRO, RUFY2, CALM2, RSPRY1, TLE5, ATXN10, RPS6KA1, DCC, SCN3A, RALYL,
TAGLN3, ZNF708, ARHGAP5, ST8SIA2, ROBO1, TUBB2A, KIAA1586, GAD1, ZNF460, ZNF502, ACVR2A, ARHGEF1, ARHGDIB, TIA1, CAMSAP2, KBTBD6, SLC10A4, ADGRL3, USP33, DYNC1I1, LCP2, TMC6, EFR3B, B3GALNT1, ARHGAP30,
TAGLN2, PFN1, FBXO21, ZNF292, WASF1, ZNF286A, RHOG, STK10, PPP2R2B, ZYG11B, NOP53, IKZF1, CORO1A, SOX6, CTTNBP2, SUN2, DLX6, WDR35, GPSM3, TRABD, OR1C1, PARVG, MAPK8, UBA52, SH3BP1

Transcription factor: ZNF112 (zinc finger protein 112)
